# PMC9761332-Table 2.xlsx-ASFV SY18 DEGs Clusters-up-regulation

Organism: Homo sapiens
Source: Enrichr library Rummagene signatures
Set type: gene sets mined from supplementary tables of open-access papers
Resource: https://rummagene.com/

Labelled up (665):
ABCA3, ABCD4, ABCG4, ABHD18, ACAA1, ACAA2, ACADSB, ACKR2, ACOT13, ACSF3, ACSL3, ACSS2, ADCY4, ADCY5, ADD3, ADIPOQ, ADK, AHCY, AK4, AK4P3, AKAP5, ALDH18A1, ALDH1L2, ALDH2, ALDH9A1,
ALG9, ALOX5AP, ALPK2, ANKH, ANKRD13D, ANPEP, AP2A1, APCDD1, APEH, APMAP, APOBEC3B, APOBEC3D, APOBEC3F, APOBEC3G, APOBEC3H, AQP9, ARHGAP15, ARHGAP4, ARHGAP9, ARHGDIB, ARL6IP5, ARMC10, ARSG, ARSK, ASAP3,
ASPH, ATG7, ATP6V0A1, ATP6V1G3, ATXN10, AUTS2, AXL, B4GAT1, BDH1, BMF, C1QA, C1QB, C1QL2, C1QTNF2, C1R, C3AR1, C8orf44-SGK3, CACNB3, CACNB4, CADM4, CADPS2, CALHM2, CALR, CALU, CANX,
CAPN3, CARHSP1, CARNS1, CASP1, CASP3, CAT, CATSPER2, CAVIN1, CBR3, CBX4, CCDC28B, CCDC50, CCM2L, CCND3, CCNG1, CD14, CD164, CD209, CD22, CD300LB, CD59, CD86, CDCA7L, CDK19, CDKN2A,
CDKN2D, CFAP161, CFP, CGAS, CHCHD6, CHD3, CHPT1, CISD3, CKAP4, CLEC7A, CLN6, CLN8, CMTM7, COLEC12, COPG2, COQ8A, CORO1B, CPSF6, CREB3L2, CREM, CROT, CRTAP, CRYZ, CTNNBIP1, CTSF,
CTSL, CTSO, CTSV, CXADR, CXCR2, CXCR4, CYB561D2, CYB5A, CYBRD1, CYP27A1, CYP2S1, CYP4V2, CYP51A1, CYP7A1, DAB2, DBI, DDHD2, DENND11, DERL3, DGCR6, DGCR6L, DGKQ, DHRS11, DHRS4, DHRS4L1,
DHRS4L2, DHRS7, DNAI3, DNAJB11, DNAJC10, DNPEP, DSE, DUOX1, DUOX2, DZIP1L, EDDM3A, EDDM3B, EDNRA, EEPD1, EGFL7, EIF4A2, ELK3, ELMOD3, ENTPD5, EPB41L3, EPHX3, ERG28, ERGIC1, ERMP1, ERO1B,
ESD, ESRP1, EVI2A, EVI2B, F3, FAM234A, FAM78A, FAR1, FBXO17, FBXO24, FCER1G, FCGR1A, FCGR1BP, FCGR2A, FCGR2B, FCGR2C, FCGR3A, FCGR3B, FCHSD2, FES, FGF11, FGL2, FGR, FKBP11, FKBP8,
FKBP9, FOXO4, FRRS1, FUCA1, FUT1, G6PC3, GABBR1, GALNT12, GAMT, GBA1, GCA, GCNT1, GDPD1, GFPT1, GGT1, GGT2P, GGT3P, GGTLC1, GGTLC2, GGTLC3, GIMAP4, GJC1, GLIPR1, GLIS3, GLMP,
GLO1, GLT8D1, GM2A, GMDS, GMPR, GOLGA5, GP9, GPAT4, GPBAR1, GPI, GPM6B, GPR160, GPR34, GPX4, GSDMD, GSTK1, GUSB, H1-0, HACD4, HDHD3, HEBP1, HERPUD1, HFE, HIF1A, HLTF,
HNMT, HPGD, HPS3, HPSE, HS6ST1, HSD17B12, HSD17B4, HSD17B8, HSPA5, IDUA, IFI30, IGFBP6, IKBIP, IL10, IL12RB1, IL13RA1, IL18, IL1R1, IL1R2, IL27RA, IL33, INPP5D, ISYNA1, ITGB5, ITM2B,
JADE2, JDP2, JPH4, JSRP1, KANK1, KCNIP1, KCNJ15, KCNK6, KDELR3, KLF2, KLF7, KLHL13, KLHL24, KLHL5, KLHL8, KMO, KYNU, LAMB2, LAYN, LCA5, LDHB, LDHD, LEF1, LEPROT, LGALS9,
LGALS9B, LGALS9C, LIMS2, LIPA, LIPE, LONP2, LOXL3, LPIN1, LRBA, LRFN1, LRMDA, LRP1, LRP4, LSP1, LSS, LTA4H, LTC4S, LVRN, LY86, LZTS2, MAGED2, MALT1, MAMDC2, MAN1A1, MAN1C1,
MAN2A2, MANF, MANSC1, MARCO, MBOAT1, MCM3, MCM4, MCTP1, MDH1, METTL23, MFSD2A, MGAT3, MGST1, MGST3, MINK1, MISP3, MLEC, MMP9, MPDZ, MPND, MPP1, MRC1, MSMB, MTHFD1, MXD4,
MXI1, MYCL, MYCLP1, MYL6B, MYO1E, MYO1F, N4BP2L1, NAAA, NAGA, NAGS, NAPEPLD, NAPRT, NBR1, NCEH1, NCOA4, NDRG2, NDUFC2, NDUFC2-KCTD14, NEO1, NICN1, NIPSNAP3A, NIPSNAP3B, NIT2, NKG7, NKIRAS1,
NME4, NME7, NNT, NOL4L, NPDC1, NQO2, NREP, NRG1, NT5DC1, NTRK1, NUCB1, NUDT15, OLFM1, ORAI2, OSBPL5, OXCT1, P2RX7, P4HB, P4HTM, PALMD, PAPSS1, PAPSS2, PAX8, PCGF2, PCK2,
PCMTD1, PCOLCE, PCYOX1, PDCD4, PDGFB, PDIA4, PDIA5, PDIA6, PDK2, PEX11A, PFKFB2, PFKFB4, PFKL, PFKP, PGK1, PGLYRP2, PHF21A, PIGK, PIK3C2A, PIK3CD, PIK3IP1, PIK3R2, PKIA, PKIB, PLA2G2D,
PLA2G2F, PLA2G7, PLAU, PLBD1, PLCD3, PLIN1, PLOD2, PLTP, PLXDC2, PNKD, POGLUT1, PON1, PORCN, PPA1, PPFIA3, PPP1R3B, PPT2, PRAM1, PRDX2, PRELID2, PRKAR2B, PRKRA, PRRT2, PRXL2A, PSAT1,
PSD3, PSPH, PSTPIP1, PTER, PTGES3L, PTPN6, PTPRC, PTPRK, PXK, PYGL, QDPR, QPCT, QSOX1, RAB11FIP4, RAB11FIP5, RAB13, RAB3A, RAB3D, RAB43, RAC2, RAMP2, RARG, RARRES1, RASA3, RASAL3,
RASGRP2, RBKS, RBL2, RBP4, RCBTB2, RCSD1, RFLNA, RGS19, RGS4, RHBDL1, RHCG, RND2, RNF122, RPA3, RPS6KA5, RSU1, RTKN, S100A11, S100A4, S100A8, S1PR2, SAT2, SBF2, SCARA5, SCARB1,
SCFD2, SCIMP, SDF2L1, SEC62, SEMA4F, SEMA6B, SERPINB10, SERPINB7, SERPINF2, SERPING1, SESN3, SFXN1, SFXN5, SGK3, SH2D1B, SHOX2, SIAH2, SIGMAR1, SIX5, SLC16A1, SLC1A3, SLC22A17, SLC25A1, SLC26A6, SLC27A1,
SLC2A12, SLC33A2, SLC38A12, SLC39A10, SLC40A1, SLC41A3, SLC44A1, SLC44A2, SLC45A3, SLC60A2, SLC6A9, SLC7A7, SLC8A1, SLCO4A1, SMAD9, SMIM1, SMPDL3A, SMYD3, SNTB1, SNX33, SORL1, SORT1, SOX12, SPINT2, SPP1,
SPR, SPRY2, SPTBN1, ST3GAL1, ST3GAL2, ST3GAL3, ST3GAL4, ST6GAL1, ST6GALNAC4, ST8SIA1, STAU2, STEAP3, STEAP4, STING1, STX1B, SUFU, SULT1C3, SULT1C4, SYDE1, SYNE2, TAS1R1, TBC1D16, TBC1D9B, TBL1X, TBL1Y,
TBXAS1, TCTA, TCTN3, TDRP, TECR, TEK, TELO2, TENT5A, TFDP2, TFEC, TFPI2, TGFBR1, TIE1, TIMP2, TK1, TLR1, TLR2, TLR3, TLR7, TM6SF1, TM7SF3, TMCC1, TMED10, TMEM106C, TMEM139,
TMEM140, TMEM150B, TMEM156, TMEM229B, TMEM45A, TMEM51, TMEM62, TMEM86A, TMEM98, TMIGD3, TMSB4X, TNFRSF11A, TNFSF10, TNFSF13B, TNFSF15, TNRC6B, TOR1AIP2, TOR4A, TP53INP1, TPCN1, TPD52, TPM1, TPM2, TPM4, TRAF7,
TREM2, TRIM38, TRIM72, TSPAN10, TSPAN13, TSPAN3, TSPAN4, TTC13, TTC38, TTC8, TTLL1, TTPA, TULP3, TXNDC16, UGP2, UIMC1, ULBP1, ULBP2, ULBP3, ULK4, UNC119, UNC13D, UNC5A, VCAN, VCL,
VDR, VMA22, VPS54, WIPI1, XBP1, XCR1, YES1, YPEL2, YPEL3, ZFP36L2, ZNF219, ZNF251, ZNF322, ZNF467, ZYG11B

Study: PMC9761332
